Organism: Homo sapiens
Source: ChEA3 tissue library, skin
Content: genes co-expressed with the factor in samples of this tissue

Co-expressed genes (300):
CBX2, IGF2BP1, SHD, BRSK2, PODXL2, TUBB2B, MEX3A, SALL2, RCOR2, PHF21B, KLHL23, CAMKV, KCNQ2, PARP1, SEPTIN3, COL2A1, CELSR3, TMEM121B, PDE9A, PDZD4, ZNF48, CCDC177, PATZ1, NKAIN1, RHBDL3,
ZIC5, CRYGD, PPM1E, CDC25A, ACVR2B, MDK, RIMS4, TRIM24, ZNF423, ZIC2, CRMP1, OGDHL, KIF5C, EFNA2, IGFBPL1, ADD2, NASP, RAC3, SMARCC1, FGFBP3, ASB12, NIPSNAP1, KDM1A, NUP210, WSCD1,
LIN28B, CBS, ARID3B, SMO, CRABP1, RP11-364B14.3, ILF3, ENHO, CENPV, LMNB1, NXPH1, ZBTB12, TMEM178B, FAM131B, MARCKSL1, ENTREP2, TRIM28, SMARCD1, CKB, SMARCA4, AKAP1, MSI1, PVALB, HPCAL4, TMEM151B,
ARVCF, PLCH1, SULT4A1, RPRM, HDAC2, CACNG5, MSH2, IGDCC3, ISYNA1, MSX2P1, SOX2, TCF3, TOX3, ADGRL2, PELP1, CACNG7, SEPHS1, CALB1, ORC1, LIG1, EMX1, MMD2, EPHA7, MSANTD3-TMEFF1, LRIG1,
TIMELESS, B4GALNT4, JPH3, MAGEL2, RP11-554D14.2, FIGNL2, KIF1A, SPSB4, NXPH2, SALL4, TRIM71, LRRN1, C16orf96, MGAT3, MSH6, NUP205, KIRREL2, GTPBP1, LAPTM4B, NLGN3, ARHGAP19, PROM1, ZDHHC22, ABCC8, CECR2,
SOX3, ZIC3, FAM171A2, MCM2, UBE2O, LRRC4B, TENM3, LLGL1, BTBD17, FXYD6, RBM38, PFAS, IGF2BP3, MYH10, MCM3, SCAMP5, TEAD2, EHMT2, PSIP1, PBX2, CENPVL1, RP11-141O19.1, GAL3ST3, KIF26A, SEMA5B,
PLPPR3, TTBK1, SPINDOC, GPC4, KCNJ4, DHFR, TICRR, PURG, ZMYM3, SMARCB1, TMEM132B, KCNH2, FBXL19, CBX1, WDR6, HRH3, HNRNPAB, MACROH2A2, NUDT10, YBX2, BEND4, KLHL25, CHAF1A, LIN28A, RCC2,
N4BP3, KLHL14, GALNT17, MCM7, VRTN, SYT6, PRSS50, NR6A1, MYCN, SYT1, RRP1B, IL17RD, BCL9, ANKRD34B, CRIP3, PRR36, RAB15, MCM6, USP44, FAM169A, BRSK1, CSNK1E, PHC1, UNC5D, RFWD3,
PLCG1, PODXL, UNC13A, MCM5, LRRC3B, BUB1B, SYT3, NEFM, KHSRP, PEG10, CRB2, ANP32A, CTD-2561J22.2, MCRIP2P1, CHST8, PHC1P1, PRMT1, SNRPA, GLDC, PTPRD, XPO5, CDT1, OTX2, TAFA4, CNTNAP2,
PRSS44P, SINHCAF, ADCYAP1R1, MTA1, SCN4A, LPCAT1, EPB41, CHST10, CRYGEP, STRBP, CTXN1, MPP2, COL26A1, NMRK2, PROKR1, PTBP1, BOD1, ALPL, GRID2, HMGN1, DCAF15, KCNG3, NONO, TCOF1, PRRC2A,
ADGRL1, GABRB3, SNRPN, DTL, FNBP1L, FZD5, DNMT3B, TMEFF1, GOLGA2P7, RNPS1, CRIPTO, CSPG5, PNMA8A, PHGDH, BNIP3P9, CCNJ, ZDHHC19, GPR19, CDC7, HNRNPL, PALM3, NEUROG2, PNCK, RP1-302G2.5, ZSCAN10,
PAICS, JPH4, IGFBP2, CTNND2, SLC7A3, EPHA8, KLHL4, MDC1, SLAIN1, BLM, TUBB, RP11-216N14.5, DBN1, USP10, SUPT16H, SSRP1, DEPDC1B, ZSCAN1, KIFC1, NLGN4X, CHST4, MCM4, POLD1, ANKRD24, SLC8A3

Transcription factor: HIC2 (HIC ZBTB transcriptional repressor 2)
